# ZNF622 (zinc finger protein 622)

Organism: Homo sapiens
Source: ChIP-Atlas target genes
Method: ChIP-seq peaks within 1 kb of the transcription start site, averaged over public experiments; at most 1,000 genes are listed

Genes ranked by mean peak score (127):
CHD8, DDA1, RBM27, TSACC, CCT3, ACTL6A, CREBRF, STT3A, BAZ1B, ANKHD1-EIF4EBP3, ANKHD1, TTBK2, SCAI, CHD6, USF3, NUMB, CYCS, NUCKS1, PPP2R5E, CEP152, GBF1, CALR, RAB5B, G3BP1, KANSL1,
NFYC, ZBED5, YWHAQ, OXR1, ANP32A, STARD7, CYLD, EHBP1, H2BC4, H2AC6, PPIP5K1, LINC02210-CRHR1, PLAG1, CHCHD7, SETD3, CCNK, ZFAND6, HMGB2, WDTC1, TOMM40, ZNF628, MPRIP, GOLPH3L, STPG1, NIPAL3,
BCAS3, TMCC2, SRM, KPNB1, RPS6KA5, DGLUCY, IGSF9B, H4C3, H4C11, H4C12, CENPF, ARRDC3, ACTR1B, SSBP3, H4C2, PAN2, POGZ, SUZ12, ZBTB20, ELAVL2, POLR1D, LNX2, NF2, H4C4, BRMS1L,
H4C8, H4C5, CNNM3, H4C15, H4C14, FHIT, ARHGAP26, TMEM60, PHTF2, SLX1B, SLX1A, BOLA2B, BOLA2, HMG20B, BSDC1, KAT6B, BROX, AIDA, BAZ2A, BOLA2-SMG1P6, SCO1, ADPRM, H4C9, RRAGC, PC,
NRBP1, GNA11, SUPT7L, SLC4A1AP, TMEM94, MIGA2, H4C16, GBA1, KATNB1, MTR, SPATC1L, FOXO3, MEF2D, H4C13, SCAF11, MAF1, ITSN1, CRYZL1, MLEC, WDR74, USP49, DDX21, ATXN7L3, SMG8, ESPNL,
BTN2A2, TAF1B
